Organism: Homo sapiens
Source: Harmonizome
Proteins participating in complexes by manual literature curation

## PCNA-MSH2-MSH6 complex
Genes: MSH2, MSH6, PCNA

## E2F5-RB2-DP1 complex
Genes: E2F5, RBL2, TFDP1

## SRA-SRC-1 ribonucleoprotein complex
Genes: NCOA1, SRA1

## SMAD2-SMAD4-FAST1 complex
Genes: FOXH1, SMAD2, SMAD4

## SNARE complex (STX11, VAMP2, SNAP23)
Genes: SNAP23, STX11, VAMP2

## SMAD3-SMAD4-cJUN complex
Genes: JUN, SMAD3, SMAD4

## MUS81-CDS1 complex
Genes: CDS1, MUS81

## Itga4-Itgb1-Adam2 complex
Genes: ADAM2, ITGA4, ITGB1

## KSR1-RAF1-MEK complex
Genes: KSR1, RAF1

## ITGA9-ITGB1-VEGFA complex
A protein complex that consists of an alpha9-beta1 integrin complex bound to vascular endothelial growth factor A. (Gene Ontology, GO_0071122)
Genes: ITGA9, ITGB1, VEGFA

## HTR1A-HTR1D complex
Genes: HTR1A, HTR1D

## FARP2-NRP1-PlexinA4 complex
Genes: FARP2, NRP1, PLXNA4

## Polycomb repressive complex
Genes: BMI1, CBX4, PHC1, RING1

## Agtr1a-Jak2 complex
Genes: AGTR1, JAK2

## SNX complex (SNX2), oligomeric
Genes: SNX2

## ORC5-ORC1 complex
Genes: ORC1, ORC5

## Calreticulin oligomer complex
Genes: CALR

## SMAD3-SKI-NCOR complex
Genes: NCOR1, SKI, SMAD3

## (C-CFTR)2-NHERF-ezrin complex
Genes: CFTR, EZR, NHERF1

## ELMO1-DOCK1-CRKII complex
Genes: CRK, DOCK1, ELMO1

## BLM complex II
Genes: BLM, RMI1, RPA1, RPA2, RPA3, TOP3A

## SNARE complex (RINT1, ZW10, p31)
Genes: PSMD8, RINT1, ZW10

## Homodimeric complex LTBR
Genes: LTBR

## Angiomotin isoform p80-Angiostatin complex
Genes: AMOT, PLG

## PTPRA homodimer complex
Genes: PTPRA

## NOD1 homodimer complex
Genes: NOD1

## MTNR1B homodimer complex
Genes: MTNR1B

## ACT homodimer complex
Genes: FHL5

## IKBKG homodimer complex
Genes: IKBKG

## FHL3 homodimer complex
Genes: FHL3


Collection: CORUM Protein Complexes
